# ndc-80

Organism: Caenorhabditis elegans
Source: WormEnrichr library PPI Hubs BioGRID 2018
Set type: interaction partners of the named gene

Genes (12):
- adr-2 (Double-stranded RNA-specific adenosine deaminase adr-2)
- C06E4.2 (uncharacterized protein)
- hcp-4 (HoloCentric chromosome binding Protein)
- him-10 (Kinetochore protein Nuf2 homolog)
- kbp-3 (Kinetochore-binding protein 3)
- kbp-4 (KNL (kinetochore null) Binding Protein)
- knl-1 (Outer kinetochore KNL1 complex subunit knl-1)
- knl-3 (Kinetochore NuLl)
- mis-12 (uncharacterized protein)
- nova-1 (K Homology domain-containing protein;KH domain-containing protein)
- pal-1 (Homeobox protein pal-1)
- rpl-9 (Large ribosomal subunit protein uL6)
